BMP15 (Homo sapiens): relations recorded in curated interaction databases

BMP15 interacts with AMD1 (IntAct/BioGRID) [PMID 26186194, 28514442, 33961781]; ATF2 (BIND) [PMID 15546613]; BMPR1B (HPRD) [PMID 12419820]; CTCF (BIND) [PMID 15669143]; DCAF6 (IntAct/BioGRID) [PMID 26186194, 28514442, 33961781]; E2F1 (BIND) [PMID 11799066, 11799067]; E2F2 (BIND) [PMID 11799066]; E2F3 (BIND) [PMID 11799066]; E2F4 (BIND) [PMID 11799066, 11799067, 15525513, 15782160]; FAM20C (IntAct) [PMID 22582013]; GDF9 (HPRD) [PMID 14970198]; H3-3A (BIND) [PMID 15669143]; H3-3B (BIND) [PMID 15669143]; HECTD1 (IntAct/BioGRID) [PMID 26186194, 28514442, 33961781]; JUN (BIND) [PMID 15546613]; NEK4 (IntAct/BioGRID) [PMID 25798074]; POLR2A (BIND) [PMID 15899964]; PPP2R2D (BioGRID) [PMID 26186194]; RBL1 (BIND) [PMID 11799066]; RBL2 (BIND) [PMID 11799066, 15525513]; TAF1 (BIND) [PMID 15899964].